Organism: Homo sapiens
Source: Harmonizome dataset InterPro Predicted Protein Domain Annotations
Set type: protein domain
Association: protein-protein domain associations by sequence similarity to domain signatures
Measurement: association by computational motif search

Genes (21):
ALOX15, ALOX5, ALOXE3, PKD1L3, ALOX15B, LIPG, ALOX12, PNLIPRP2, ALOX12B, LOXHD1, PKDREJ, PNLIPRP3, PKD1L1, PNLIPRP1, LIPC, DENND5B, PKD1L2, PNLIP, LPL, PKD1, DENND5A

Gene list: Lipase/lipooxygenase, PLAT/LH2
Link: https://www.ebi.ac.uk/interpro/entry/IPR008976
